H2B histones (H2B)
Homo sapiens, HGNC gene groups

Histone H2B is one of the 4 main histone proteins involved in the structure of chromatin in eukaryotic cells. Featuring a main globular domain and long N-terminal and C-terminal tails, H2B is involved with the structure of the nucleosomes. References: PMID:36180920.

Identifier: HGNC group 1937
Parent terms: subgroup of Histones

Members (31):
H2BW1 H2BC3 H2BC21 H2BC2P H2BC1 H2BC13 H2BW2 H2BL1P H2BC18 H2BC7 H2BC4 H2BC11 H2BW4P H2BK1 H2BC15 H2BC16P H2BC20P H2BC10 H2BC26 H2BC19P H2BC12L H2BC5 H2BC12 H2BC27P H2BC17
H2BW3P H2BC9 H2BC8 H2BN1 H2BC6 H2BC14
